Organism: Mus musculus
Source: MSigDB 2026.2.Mm, Mammalian Phenotype Ontology

Members (105):
Ak7 Arfgef1 Arhgap33 Arhgap5 Arid1b Arl6 Asns Aspm Atxn2l B4galt2 Bbs1 Bbs2 Bbs4 Bbs7 Bicd2 Bloc1s2 Braf Ccno Cdk5rap2 Cdon Cep55 Cep63 Chmp1a Clp1 Csmd3
Cul3 Disc1 Dmrta2 Dnaaf2 Dnaaf3 Dnah5 Dnmt3a Dscam Dync1h1 Eef1d Egfr Elp2 Eml1 Fgf2 Foxg1 Frs2 Fzd3 Gatad2b Gli3 Gm30731 Gnb1 Hap1 Hcfc1 Hivep2 Hnrnpa3
Hydin Jam3 Katnb1 Kif14 Kif20b L1cam Lamc1 Lig4 Lrrc56 Lrrtm1 Magoh Manf Marcksl1 Mast1 Mcph1 Minpp1 Mkks Nrdc Odad3 Ophn1 Pax6 Pcdh9 Pcnt Pdcd6ip Pex13
Phf21b Polb Pomgnt1 Ppil1 Ppt1 Pqbp1 Prrt2 Psph Ranbp1 Rps7 Rsph9 Sema3a Slc9a6 Slx4 Smarcb1 Sox11 Tcf4 Thap11 Tlcd3b Tmem161b Trim71 Tubb2b Tubg1 Vcp Wasf1
Wdfy3 Wdr62 Xrcc4 Zic2 Zmynd10

Gene list: MP_THIN_CEREBRAL_CORTEX
decreased depth of the mantle covering the surface of the cerebral hemispheres
Exact source: MP:0006254
